# Glucocorticoid metabolism

Organism: Rattus norvegicus
Source: Wikipathways, Enrichment Map gene sets

Genes (5):
Akr1c14 Cyp17a1 Cyp21a1 Hsd11b1 Hsd11b2

Identifier: WP305
